Organism: Homo sapiens
Source: DSigDB
Evidence: ChEMBL activity

Targets (1):
- NFE2L2 (NFE2 like bZIP transcription factor 2): Potency 16360.1 nM

Compound: NEFAZODONE HYDROCHLORIDE
